Organism: Homo sapiens
Source: Gene Ontology annotations
Aspect: biological process
Evidence codes: IMP mutant phenotype

Genes annotated directly (1):
- PIM1 (Pim-1 proto-oncogene, serine/threonine kinase): involved in, IMP PMID:18056989

GO term: positive regulation of xenobiotic detoxification by transmembrane export across the plasma membrane
Any process that activates or increases the frequency, rate or extent of xenobiotic transmembrane export. A xenobiotic is a compound foreign to the organism exposed to it. It may be synthesized by another organism (like ampicilin) or it can be a synthetic chemical.
Identifier: GO:1905701
Parent terms: is a positive regulation of transmembrane transport; is a positive regulation of response to stimulus; is a regulation of xenobiotic detoxification by transmembrane export across the plasma membrane
Regulates: positively regulates xenobiotic detoxification by transmembrane export across the plasma membrane
